Organism: Homo sapiens
Source: Harmonizome dataset GWAS Catalog SNP-Phenotype Associations
Set type: phenotype
Association: gene-phenotype associations by manual GWAS curation
Measurement: genetic association by data aggregation from genome-wide association and other genetic association studies

Genes (39):
- MOBP (myelin associated oligodendrocyte basic protein)
- GPC6 (glypican 6)
- AK8 (adenylate kinase 8)
- ITGAE (integrin subunit alpha E)
- ITGA11 (integrin subunit alpha 11)
- ASTN2 (astrotactin 2)
- CSMD2 (CUB and Sushi multiple domains 2)
- EMP2 (epithelial membrane protein 2)
- ATP2C2 (ATPase secretory pathway Ca2+ transporting 2)
- FERMT3 (FERM domain containing kindlin 3)
- CEP112 (centrosomal protein 112)
- MAN2A2 (mannosidase alpha class 2A member 2)
- GRM5 (glutamate metabotropic receptor 5)
- DNM1 (dynamin 1)
- ZNF385D (zinc finger protein 385D)
- BMPR1B (bone morphogenetic protein receptor type 1B)
- TLL2 (tolloid like 2)
- MAP1B (microtubule associated protein 1B)
- CHMP7 (charged multivesicular body protein 7)
- STIP1 (stress induced phosphoprotein 1)
- LRRC7 (leucine rich repeat containing 7)
- UNC5B (unc-5 netrin receptor B)
- MMP24 (matrix metallopeptidase 24)
- NT5DC3 (5'-nucleotidase domain containing 3)
- SUPT3H (SPT3 homolog, SAGA and STAGA complex component)
- CREB5 (cAMP responsive element binding protein 5)
- ARSB (arylsulfatase B)
- MTA3 (metastasis associated 1 family member 3)
- PPM1F (protein phosphatase, Mg2+/Mn2+ dependent 1F)
- FOXP1 (forkhead box P1)
- BCL11A (BCL11 transcription factor A)
- GRIK4 (glutamate ionotropic receptor kainate type subunit 4)
- CDH13 (cadherin 13)
- MYT1L (myelin transcription factor 1 like)
- SEMA3A (semaphorin 3A)
- FHIT (fragile histidine triad diadenosine triphosphatase)
- ELOVL6 (ELOVL fatty acid elongase 6)
- REEP5 (receptor accessory protein 5)
- ZNF544 (zinc finger protein 544)

Gene list: Attention deficit hyperactivity disorder
A specific developmental disorder that is characterized by co-existence of attentional problems and hyperactivity, with each behavior occurring infrequently alone and symptoms starting before seven years of age. (Human Disease Ontology, DOID_1094)
Link: https://www.ebi.ac.uk/gwas/search?query=Attention deficit hyperactivity disorder
